Organism: Homo sapiens
Source: DisGeNET, all sources
Class: Disease or Syndrome

Score 0.3 or more (2):
- PROS1 (protein S)
- TFPI (tissue factor pathway inhibitor)

Score 0.1 to 0.3 (8):
F5 HRG APC SERPINC1 COX8A F2 F3 PROC

Score below 0.1, mostly text-mined (31):
MTHFR, SERPINE1, PC, F10, PLG, ATXN3, PGR-AS1, F8, JAK2, SERPINB2, SHBG, VWF, APOH, SERPING1, CGA, CPB2, ACE, EMD, F9, FGG, FN1, GCY, HP, PLAT, THBD,
TSHZ1, PROCR, SLC19A2, TSLP, FAM171A1, C20orf181

Disease: Activated Protein C Resistance
UMLS: C0600433
